GO term: phenylacetaldehyde dehydrogenase (NAD+) activity
Species: Pseudomonas aeruginosa PAO1
Database: Gene Ontology annotations
Description: Catalysis of the reaction: 2-phenylacetaldehyde + H2O + NAD+ = 2-phenylacetate + 2 H+ + NADH.
Identifier: GO:0008957
Parent terms: is a aldehyde dehydrogenase (NAD+) activity
Aspect: molecular function
Evidence codes: IBA biological aspect of ancestor

Genes annotated directly (3):
- PA2125 (aldehyde dehydrogenase): enables, IBA
- PA3504 (aldehyde dehydrogenase): enables, IBA
- PA4073 (aldehyde dehydrogenase): enables, IBA
